Organism: Homo sapiens
Source: CellMarker 2.0
Tissue: Adipose tissue
Condition: normal

Marker genes (5):
- PTPRC (protein tyrosine phosphatase receptor type C): reported as CD45; experiment (PMID 25611267)
- ENG (endoglin): experiment (PMID 25611267)
- CD34 (CD34 molecule): experiment (PMID 25611267)
- THY1 (Thy-1 cell surface antigen): reported as CD90; experiment (PMID 25611267)
- NT5E (5'-nucleotidase ecto): reported as CD73; experiment (PMID 25611267)

Cell type: Multipotent mesenchymal stroma cell, Adipose tissue
Cell Ontology: CL:0000499
Papers: Ultrastructural features of human adipose-derived multipotent mesenchymal stromal cells. Romanian journal of morphology and embryology = Revue roumaine de morphologie et embryologie 2015 (PMID 25611267)
